# mediator complex

Organism: Homo sapiens
Source: miEAA, miRPathDB GO Cellular component mature

microRNAs (1):
hsa-miR-30c-5p
